Organism: Mus musculus
Source: Enrichr library MGI Mammalian Phenotype 2017
Set type: genes associated with a phenotype

Genes (16):
- Drd2 (dopamine receptor D2)
- Ptger1 (prostaglandin E receptor 1 (subtype EP1))
- Brs3 (bombesin-like receptor 3)
- Cyp11b1 (cytochrome P450, family 11, subfamily b, polypeptide 1)
- Mmp17 (matrix metallopeptidase 17)
- Cisd2 (CDGSH iron sulfur domain 2)
- Adm (adrenomedullin)
- Ube3c (ubiquitin protein ligase E3C)
- Trpv4 (transient receptor potential cation channel, subfamily V, member 4)
- Hnf4g (hepatocyte nuclear factor 4, gamma)
- Trim37 (tripartite motif-containing 37)
- Gabra5 (gamma-aminobutyric acid type A receptor subunit alpha 5)
- Aplnr (apelin receptor)
- Phospho1 (phosphatase, orphan 1)
- Trib2 (tribbles pseudokinase 2)
- Trpv1 (transient receptor potential cation channel, subfamily V, member 1)

Gene set: MP:0011942 decreased fluid intake
